Igbo Ora virus: curated Gene Ontology annotations
Source: UniProt-GOA
Evidence codes: ISS sequence or structural similarity

host cell Golgi apparatus (cellular component, GO:0044177)
- O90371 (Structural polyprotein): located in, ISS

host cell cytoplasm (cellular component, GO:0030430)
- O90371: located in, ISS
- O90370 (Polyprotein P1234): located in, ISS

host cell cytoplasmic vesicle membrane (cellular component, GO:0044162)
- O90370: located in, ISS

host cell endoplasmic reticulum (cellular component, GO:0044165)
- O90371: located in, ISS

host cell nucleus (cellular component, GO:0042025)
- O90371: located in, ISS
- O90370: located in, ISS

host cell plasma membrane (cellular component, GO:0020002)
- O90371: located in, ISS
- O90370: located in, ISS

virion membrane (cellular component, GO:0055036)
- O90371: located in, ISS

symbiont-mediated suppression of host toll-like receptor signaling pathway (biological process, GO:0039722)
- O90371: involved in, ISS

ATP hydrolysis activity (molecular function, GO:0016887)
- O90370: enables, ISS

mRNA 5'-triphosphate monophosphatase activity (molecular function, GO:0140818)
- O90370: enables, ISS

poly(A) RNA polymerase activity (molecular function, GO:1990817)
- O90370: enables, ISS

ribonucleoside triphosphate phosphatase activity (molecular function, GO:0017111)
- O90370: enables, ISS
